Organism: Rattus norvegicus
Source: Reactome, Enrichment Map gene sets
Note: members projected from human orthologs

Genes (21):
- Cct2 (chaperonin containing TCP1 subunit 2)
- Cct3 (chaperonin containing TCP1 subunit 3)
- Cct4 (chaperonin containing TCP1 subunit 4)
- Cct5 (chaperonin containing TCP1 subunit 5)
- Cct6a (chaperonin containing TCP1 subunit 6A)
- Cct6b (chaperonin containing TCP1 subunit 6B)
- Cct7 (chaperonin containing TCP1 subunit 7)
- Cct8 (chaperonin containing TCP1 subunit 8)
- Csnk2a1 (casein kinase 2 alpha 1)
- Csnk2a2 (casein kinase 2 alpha 2)
- Csnk2b (casein kinase 2 beta)
- Gnb1 (G protein subunit beta 1)
- Gnb2 (G protein subunit beta 2)
- Gnb3 (G protein subunit beta 3)
- Gnb4 (G protein subunit beta 4)
- Gnb5 (G protein subunit beta 5)
- Pdcl (phosducin like)
- Rgs7 (regulator of G-protein signaling 7)
- Rgs9 (regulator of G-protein signaling 9)
- Sphk1 (sphingosine kinase 1)
- Tcp1 (t-complex 1)

Pathway: Chaperonin-mediated protein folding
Identifier: R-RNO-390466.1
